GO term: vitamin transmembrane transport
Species: Bos taurus
Database: Gene Ontology annotations
Description: The process in which a vitamin is transported across a membrane. A vitamin is one of a number of unrelated organic substances that occur in many foods in small amounts and that are necessary in trace amounts for the normal metabolic functioning of the body.
Identifier: GO:0035461
Synonyms: vitamin membrane transport
Parent terms: is a vitamin transport; is a transmembrane transport
Child terms with annotated genes: L-ascorbic acid transmembrane transport (1); pantothenate transmembrane transport (1); thiamine transmembrane transport (7); folate transmembrane transport (4); biotin import across plasma membrane (2)
Aspect: biological process
Evidence codes: IEA electronic annotation

Genes annotated directly (2):
- GC (GC vitamin D binding protein): involved in, IEA
- SCARB1 (scavenger receptor class B member 1): involved in, IEA

Further genes annotated to more specific terms (14):
- ABCC5 (ATP binding cassette subfamily C member 5)
- LRP2 (LDL receptor related protein 2)
- SLC19A1 (solute carrier family 19 member 1)
- SLC19A2 (solute carrier family 19 member 2)
- SLC19A3 (solute carrier family 19 member 3)
- SLC22A1 (solute carrier family 22 member 1)
- SLC22A2 (solute carrier family 22 member 2)
- SLC23A2 (solute carrier family 23 member 2)
- SLC25A19 (solute carrier family 25 member 19)
- SLC27A1 (solute carrier family 27 member 1)
- SLC44A4 (solute carrier family 44 member 4)
- SLC46A1 (solute carrier family 46 member 1)
- SLC47A1 (solute carrier family 47 member 1)
- SLC5A6 (solute carrier family 5 member 6)
